Organism: Mus musculus
Source: miEAA, miRTarBase mature

microRNAs (11):
mmu-miR-466m-5p, mmu-miR-466e-5p, mmu-miR-466h-5p, mmu-miR-466a-5p, mmu-miR-466p-5p, mmu-miR-466q, mmu-miR-669m-5p, mmu-miR-1187, mmu-miR-466j, mmu-miR-382-5p, mmu-miR-466n-5p

microRNA set: Zfp157
